microRNA set: DPYSL2
Species: Homo sapiens
Database: miEAA, miRTarBase mature

microRNAs (54):
- hsa-miR-4724-3p
- hsa-miR-130a-3p
- hsa-miR-1238-3p
- hsa-miR-6780a-3p
- hsa-miR-670-3p
- hsa-miR-519d-3p
- hsa-miR-520d-3p
- hsa-miR-657
- hsa-miR-425-5p
- hsa-miR-302e
- hsa-miR-93-5p
- hsa-miR-20a-5p
- hsa-miR-519a-3p
- hsa-miR-106b-5p
- hsa-miR-4295
- hsa-miR-320a-3p
- hsa-miR-548t-5p
- hsa-miR-181c-5p
- hsa-miR-548e-5p
- hsa-miR-520b-3p
- hsa-miR-6782-3p
- hsa-miR-373-3p
- hsa-miR-302c-3p
- hsa-miR-3665
- hsa-miR-520a-3p
- hsa-miR-301a-3p
- hsa-miR-520e-3p
- hsa-miR-454-3p
- hsa-miR-19a-3p
- hsa-miR-548az-5p
- hsa-miR-224-5p
- hsa-miR-539-5p
- hsa-miR-7111-3p
- hsa-miR-520c-3p
- hsa-miR-548n
- hsa-miR-519c-3p
- hsa-miR-526b-3p
- hsa-miR-20b-5p
- hsa-miR-125a-3p
- hsa-miR-302d-3p
- hsa-miR-17-5p
- hsa-miR-302b-3p
- hsa-miR-372-3p
- hsa-miR-452-5p
- hsa-miR-3666
- hsa-miR-130b-3p
- hsa-miR-106a-5p
- hsa-miR-301b-3p
- hsa-miR-944
- hsa-miR-302a-3p
- hsa-miR-10a-5p
- hsa-miR-30c-5p
- hsa-miR-519b-3p
- hsa-miR-6881-3p
